GO term: orexin receptor activity
Species: Xenopus tropicalis
Database: Gene Ontology annotations
Description: Combining with orexin to initiate a change in cell activity.
Identifier: GO:0016499
Parent terms: is a G protein-coupled peptide receptor activity
Aspect: molecular function
Evidence codes: IEA electronic annotation

Genes annotated directly (1):
- hcrtr2 (hypocretin (orexin) receptor 2): enables, IEA
